# huntingtin

Organism: Homo sapiens
Source: Harmonizome dataset GeneRIF Biological Term Annotations
Set type: biological term
Association: gene-biological term associations from literature-supported statements describing functions of genes
Measurement: association by literature curation

Genes (78):
- TGM2 (transglutaminase 2)
- CTSZ (cathepsin Z)
- RILP (Rab interacting lysosomal protein)
- PPARGC1A (PPARG coactivator 1 alpha)
- CTNNB1 (catenin beta 1)
- HAP1 (huntingtin associated protein 1)
- SNCA (synuclein alpha)
- BLMH (bleomycin hydrolase)
- DNM1L (dynamin 1L)
- RCAN1 (regulator of calcineurin 1)
- ZDHHC13 (zDHHC palmitoyltransferase 13)
- PHLPP1 (PH domain and leucine rich repeat protein phosphatase 1)
- PRKCA (protein kinase C alpha)
- SP1 (Sp1 transcription factor)
- TGM3 (transglutaminase 3)
- IFT57 (intraflagellar transport 57)
- DGKE (diacylglycerol kinase epsilon)
- TGM1 (transglutaminase 1)
- TAF4 (TATA-box binding protein associated factor 4)
- TARDBP (TAR DNA binding protein)
- NAA10 (N-alpha-acetyltransferase 10, NatA catalytic subunit)
- NAA15 (N-alpha-acetyltransferase 15, NatA auxiliary subunit)
- CPLX2 (complexin 2)
- HIP1 (huntingtin interacting protein 1)
- SOD1 (superoxide dismutase 1)
- PAK2 (p21 (RAC1) activated kinase 2)
- RASD2 (RASD family member 2)
- VCP (valosin containing protein)
- TBP (TATA-box binding protein)
- ARHGEF6 (Rac/Cdc42 guanine nucleotide exchange factor 6)
- AR (androgen receptor)
- BDNF (brain derived neurotrophic factor)
- DCTN1 (dynactin subunit 1)
- DNAJC5 (DnaJ heat shock protein family (Hsp40) member C5)
- TIA1 (TIA1 cytotoxic granule associated RNA binding protein)
- PSMB4 (proteasome 20S subunit beta 4)
- AKT1 (AKT serine/threonine kinase 1)
- HDAC6 (histone deacetylase 6)
- DRD1 (dopamine receptor D1)
- CHUK (component of inhibitor of nuclear factor kappa B kinase complex)
- PFN1 (profilin 1)
- HTT (huntingtin)
- TP53 (tumor protein p53)
- DISC1 (DISC1 scaffold protein)
- OLFML2A (olfactomedin like 2A)
- IKBKB (inhibitor of nuclear factor kappa B kinase subunit beta)
- GIT1 (GIT ArfGAP 1)
- HSPBP1 (HSPA (Hsp70) binding protein 1)
- ATXN2 (ataxin 2)
- GAPDH (glyceraldehyde-3-phosphate dehydrogenase)
- GPRASP2 (G protein-coupled receptor associated sorting protein 2)
- UBQLN1 (ubiquilin 1)
- PRPF40A (pre-mRNA processing factor 40A)
- NFASC (neurofascin)
- NGFR (nerve growth factor receptor)
- HACE1 (HECT domain and ankyrin repeat containing E3 ubiquitin protein ligase 1)
- CBX4 (chromobox 4)
- HIP1R (huntingtin interacting protein 1 related)
- REST (RE1 silencing transcription factor)
- CASP3 (caspase 3)
- LAMP2 (lysosome associated membrane protein 2)
- UBQLN2 (ubiquilin 2)
- TRAF6 (TNF receptor associated factor 6)
- IGF1 (insulin like growth factor 1)
- ATXN3 (ataxin 3)
- ZDHHC17 (zDHHC palmitoyltransferase 17)
- HSPA8 (heat shock protein family A (Hsp70) member 8)
- DNAJB1P1 (DNAJB1 pseudogene 1)
- ITPR3 (inositol 1,4,5-trisphosphate receptor type 3)
- PSME3 (proteasome activator subunit 3)
- ARFIP2 (ARF interacting protein 2)
- TNPO1 (transportin 1)
- SGK1 (serum/glucocorticoid regulated kinase 1)
- SQSTM1 (sequestosome 1)
- KPNB1 (karyopherin subunit beta 1)
- AKAP8L (A-kinase anchoring protein 8 like)
- MIR22 (microRNA 22)
- PACSIN1 (protein kinase C and casein kinase substrate in neurons 1)
